Tie2 Signaling
Homo sapiens, miEAA, miRPathDB Reactome mature

microRNAs (17):
hsa-miR-181a-5p, hsa-miR-4632-3p, hsa-miR-143-3p, hsa-miR-433-3p, hsa-miR-200c-3p, hsa-miR-27a-3p, hsa-miR-6716-5p, hsa-miR-542-3p, hsa-miR-365a-3p, hsa-miR-429, hsa-miR-200a-3p, hsa-miR-4643, hsa-miR-126-3p, hsa-miR-139-5p, hsa-miR-543, hsa-let-7a-5p, hsa-miR-200b-3p
